Organism: Homo sapiens
Source: Harmonizome dataset JASPAR Predicted Transcription Factor Targets (part 2 of 2)
Set type: transcription factor
Association: target gene-transcription factor associations predicted using known transcription factor binding site motifs
Measurement: association by computational motif search

Genes, continued:
B3GALT5 TP53 NPFFR2 CC2D1B GFUS SPIB CDK16 CTRB2 PPP2R5C NOL3 TPSG1 SNRNP70 BTBD6 AP5S1 NOD1 NEURL2 MGLL IDUA EFS LONP1 DVL2 NRG4 ENTPD6 GAGE13 CDK8
ZBTB33 A4GNT RBM15 PPP1R1B CARD14 SYNE1 GAMT CFAP20DC MAPK1IP1L DTNA CLN3 NFATC2 SLC26A6 C11orf16 DDX19B AMDHD2 LRRC71 KDM4C POC1B-GALNT4 LCORL SH3YL1 PSMA4 MRTFB TRPM8 ANK1
KDM4B CPSF6 ZNF559-ZNF177 TMIGD2 SLC27A1 EPS15 BST1 ZEB1 TM9SF3 PURG HAGHL SFTPA1 SLC9A2 ABTB3 CCDC6 SOCS2 SF3B6 LRCH1 TUB CDK10 IL1A PLXNB1 RGPD5 CSMD1 ZNF582
ZNF528 SLC6A6 MAP3K4 ZSCAN23 LAT2 ZNF346 MYO1C MIB2 TMEM216 KRCC1 NOX3 ATP6V1B1 JAKMIP2 DCSTAMP TRIM66 PGAM2 KIR2DL2 RNASE6 EMC10 DGKK CD40LG H1-4 FGF3 ETV1 TYK2
SYTL2 PRH1 XRCC3 CDIP1 ADAMTSL2 CSF2RA GBP2 FAM162B PTGER1 MRPL12 SPTBN4 STRA6 PPIH USP19 TSPAN10 NDUFV2 FABP4 BIK PANK4 KRTAP9-3 NUDT13 UNC93B1 COX4I2 PLA2G4B TMCC2
CTSF MYLK3 SKA1 CLEC18C CCDC170 SNU13 CRP C12orf71 ADSL TEX2 TCEA2 MCF2L2 RRM1 CXCL2 CES5A FAM174C MAP4K1 FOXRED2 HACL1 SNN DOK2 NIPSNAP1 NAA10 ACTL10 RASGRP3
BPIFB1 BPNT2 MYO7A KCNK16 SLC1A6 RFK MICAL1 LHX1 DAZAP2 KRTAP10-10 ZFYVE28 DHPS LYSMD4 PLS1 EIF2AK1 LAMC2 ARL2BP ZNF654 PMEPA1 ZSCAN1 ABCB8 CCRL2 PPP1R12B TICAM1 ATF3
PHC2 TGFBI HMOX1 NMNAT1 MYO1F SPOCD1 TFAP2C ABAT RHOG FUT2 EDARADD CYRIA UBN1 ZP3 ZNF3 RFC2 BDNF SPATA2 BAIAP2L1 EXOC7 EIF4EBP3 CLK4 SENP7 FRMPD4 UQCRHL
RBMY1E RGS9 SCN5A FOXR1 CNOT1 CHURC1 CCL26 LGMN DCAF1 LINGO2 TAOK2 HIPK1 ZBTB7C CYP3A5 CDKN1A RFXAP PDE6C MAP1LC3C KRT26 GPR3 SPACA5 HSPBAP1 CACHD1 ELAPOR2 UFSP2
NBPF3 CGB3 ARRDC3 MTNR1A LTB4R HEATR1 BAG3 RAD54L ZBP1 HEPACAM2 LTF CPN2 EHD1 CNTLN TINAG MYO7B DCAF12L1 SUGP2 SLC24A4 CCL4 CRLS1 LIG4 WFDC1 SIM2 POU5F2
GBE1 BLVRB ZC3H11A GOLIM4 UBE2D3 MKKS ARFGEF2 RRAGB MRRF GARIN1A LY6D ADCY5 MOB1B GAST TCEANC PRND FRMD4B CST9 ACOT11 MCCC2 BEND3 RRS1 MDN1 PITX3 PTPN7
ITPRIP SMIM29 SLC6A18 TUBGCP5 ZAP70 TTC3 ATP6V0B CHIT1 SERPINF1 PPTC7 CLUL1 HSPA1A GRAMD1A ZC3H14 OGA TM4SF5 HMGB4 CAPN10 GUCY1A2 TMEM39B HSBP1 FRAS1 KCNJ6 CST2 PLCB2
CHAT PNPLA2 FGFBP2 EGR2 ERBB3 TBC1D32 TMEM229B CAMK2B RPUSD4 ABCC4 NR6A1 TIMM17A CCL3L3 RBP5 LRRC15 RAB4A TRABD2A SUSD3 PEX3 ACTRT2 NOS3 NEFM KRT78 TNNT3 SLC4A5
ZNF568 IGF1 GRIN2A SCML1 TRNT1 VMA22 CUL3 FYCO1 PHKG1 ZNF138 PGM2 ZNF385A SPRYD7 MXI1 ACTMAP FAM110A MSI2 IL36G FEM1C LDHA GSE1 LCMT1 SLC66A1LP SLC25A30 CCL4L1
AP1G1 TAPBPL SPATA6 FUT8 PIAS4 SLC39A12 SOSTDC1 WDR37 KRT15 ACTR6 CCR9 FAM89A TUSC2 UROD CCDC78 ORC5 STAG3 SLC10A1 PCCB RGS14 FAM25G OGN SRARP ACSM2B ABTB1
WWOX NUDT14 JMJD1C CBX1 TMPRSS4 ZNF276 DDX10 DCLRE1B RAC1 TMEM91 RUBCN CPSF4 DPPA5 S100A6 VPS13C TPPP HDLBP GAGE6 MMP12 SEMA6D GLYR1 CSTB VAPA CYP2D6 SLC4A2
LGI4 PRAP1 CHST1 PLAU TGIF2LX IRAK3 NAA50 MAN1B1 AFAP1 IRF8 TMEM87B TACC3 SLC12A4 FAM217B TRIT1 PIP5K1B RAB5IF SUCLG2 TOP3B TACR1 DLGAP4 GNB5 MSH3 TTYH2 PLIN3
TMEM154 ACADS PRB1 OR9Q2 MTHFR SIRT1 MCF2L ZNF691 CCDC167 SPATA2L ZNF670 ZNF341 THRA CTBP2 TRAF1 PEX13 VCX STARD13 ZNF705D EEIG1 BCAM SLC33A1 EME1 SLC12A8 OSBP
GPSM1 NPIPB3 HDHD3 PTOV1 PXYLP1 EHMT2 SULT1E1 SLFN13 NIBAN2 PPOX ZBTB20 COPS7A C2CD2 IGLL5 EXOC8 POLRMT GGNBP2 PIP DHX35 DERL1 ZNF616 GHDC XCR1 CCR2 TNFRSF4
NAA20 VPS39 ZNRF3 DPP6 MAOB TRIP6 UHRF1 OTOS SSR3 KIF2A TTLL10 ZNF491 KCNAB2 TRAPPC3L KLF16 PPP1R36 LTB PURA GPD2 TRAPPC9 MBL2 ABCB9 MLX ABCA6 ADCY3
SSTR5 RNASEL AQP12B CP TMEM151A MX1 KCNIP1 BLCAP PARVA FCF1 MTFR1 EXOG C1orf226 CCDC22 CNGB3 PRAM1 DHX16 HPS5 SMTNL1 PKN1 PTPRA ZNF552 CYP2A7 ENPP7 PAFAH1B3
LRRC10B TAF4B RGS3 TAFA5 ISX LIG3 WFDC8 NOLC1 BEND7 EPHX2 AIFM1 SLC7A13 GK LSM7 INSC MTMR2 STOML2 PRPF6 PEMT SMAD3 HDHD5 SOHLH1 H2BW2 TCFL5 HLA-E
SORD CRELD2 ANKRD46 CCL15 PTPN2 GML CACNA1G CCDC158 FBXL13 SYNGAP1 PAK6 TKTL1 GAGE12B HCP5 RAPGEF4 AQP3 SLC6A15 RASSF1 L3MBTL3 PPP1R13L KNL1 KCNK2 KIF12 GEN1 ATP6V0C
TRMT9B UBE2F KEAP1 SIGLEC9 ABT1 FAM174B NATD1 DAB2IP KANK1 CRYGN MTCH2 MEF2A TNFAIP8L2-SCNM1 OBP2A GPRC5A BCL2L2 KHDRBS1 FZD5 PCYT2 GNG13 HCN1 FTH1 HSPG2 KCNQ1 NPDC1
PRKG1 SYF2 KBTBD3 COPS5 COMMD6 IER2 COMMD4 USP30 PMPCA OLFM2 SIPA1 PPFIA1 CCDC33 FADS2 MROH1 HLA-DQB1 DLG3 PLEKHG3 ARPIN-AP3S2 FRMD1 AOX1 LCT SLC25A22 RALYL CEP63
RBMY1A1 DMXL1 SECTM1 MISP DHCR24 CHTF18 KLRD1 SLCO2B1 GPRIN2 CTRL ARPC1B SLC30A5 ASB13 LRRC8E KIAA0586 RPL7L1 EMC2 TSKU FADD ZNF260 FAM174A NDUFAF7 PCP2 ZNF529 CFAP141
CORO2B TFDP2 RDH13 SNX29 SACK1C CFAP91 MYL6B ARL14EP KRABD5 PDE8A CD226 APOC1 SETD4 LTBR SFTA3 NDUFS8 BPY2B CBX8 NAXD ASZ1 BLOC1S3 CD37 SFTPA2 RAB6B SMNDC1
MYMK THEM6 HES5 TUBGCP6 TSPY1 RNF19A KCTD4 NCAN MIER2 ZNF136 SMYD3 PICK1 PRKAR1B HYAL2 CERCAM PRR3 KRTAP5-3 TMEM80 SLU7 CCDC184 ACTG2 MGME1 UNC79 PITRM1 GPS1
TTC24 CD2BP2 HDDC2 TMEM14C TMEM121B PTGES KRTAP19-6 PRELID2 DPH7 BCAR1 PLPP2 MCL1 UNC5D CTNNBIP1 FBP1 CLINT1 PTPRS SCN7A ADORA2B CCNYL1 NOS2 PER3 CORO7-PAM16 FKBP11 HTRA2
CBARP MYOC INSR SDR39U1 RHCG GYG1 STXBP6 CNOT4 THEMIS2 BYSL FXYD2 DOK4 TECR MNMIP1 PIGS GABRD TRIM25 ELF3 BTG4 NRROS NLRP9 IMPG2 BAAT PCDHGA11 TRAPPC5
SLC16A13 DIAPH1 L1TD1 CGB2 PC POMP FUT3 PRB2 HNRNPUL1 ANKRA2 CEP89 LRRC47 TMEM126A CA6 ZNF778 ITGA7 SETD6 PRSS3 CLCN6 ASPH ALOX5AP SMC5 PYM1 MED31 RAB3IL1
TRAPPC11 UBP1 TCAF1 CACNA1D CDH8 SRGN SLC1A5 TRPM5 CFAP157 PINX1 HTR3E ZNF667 GRK2 PDE4D BMP6 MRPL33 ARHGEF38 RAB3IP ZNF227 DAZAP1 BLID DNALI1 IL38 PHOSPHO2-KLHL23 C1QL2
PGLYRP3 GAGE4 ZNF581 PFKP DCUN1D5 ICOSLG LYPD5 TSR2 SLC7A10 TPRKB UBE2E1 AMELX CAMKK1 VEPH1 H2AC13 IMPG1 DPM2 NKD2 PRR4 PRICKLE2 TARS2 LTBP2 SPESP1 MTA3 ABCA7
KRT17 GDF2 SNAI3 HAUS1 DLX2 CENPS-CORT ARHGEF18 TSSK2 H2AC18 QNG1 KHDC4 SMIM24 UMODL1 EIF3C GALE ADH1A CCL11 ANKRD33B AVP STPG1 MED28 TRIM65 MPZL2 PEPD IL32
FAM131B MTX3 TMEM106B RIGI TEX19 RABL2B DPAGT1 BRICD5 CPT1A EXOC6 ADA2 SCNN1G PPEF1 ASPA TIMM29 BMP1 MUC6 TMEM60 WDR93 SHROOM4 CD79B TMEM37 S100A14 TSC22D3 PRKCZ
CCL25 MRPS34 RHBDF1 GGA3 LRRC19 DLX4 OVOL1 SPDYE5 LRIG3 PAH PRR9 CDK3 TNFAIP3 ISM2 KCND2 GRAMD1C DNAAF2 FBXW8 ANXA8L1 PAK3 WNT3A RNF151 MYO1G RPS20 SGSM2
CZIB PYGB SLC43A2 C11orf52 FUT5 FAM25A F7 RAD51D DMKN METAP1D ZNF91 GRHPR PANK3 PACSIN2 GGT6 DDC C19orf33 INPP5D HINFP POLR1H TEKTIP1 DNAJB7 POU2F3 ZNF554 ATF1
HNF1A TMEM38B GAA CD101 PNMA8A TMEM132E-DT MYO1E CNTN4 ATP5ME WNT5B KCNIP4 SLC45A4 KLF1 ARHGAP39 PLA2G10 PSG4 GIMAP5 AGRN DERL3 TNFRSF10B EIF1AX CDCA7 TLE3 TGIF2LY EPB41
RBFOX1 NCEH1 POTEM EXOSC3 LZTS3 FKBP5 PSAPL1 YBX2 FGF14 HMGN4 PLEKHG4 C9orf43 NXN BOLA2 TCEAL3 TP53I11 CSF3 PKNOX1 RUBCNL MIEF2 MRTO4 RBM44 SYNGR3 HSP90B1 PGBDF
ZNF251 BCORL1 SERPINB2 OGG1 TBC1D3C SOCS5 BPY2C MAGED1 IL34 DBP LCN12 ENKUR ZNF483 MCUB CRHBP TMEM62 IGF2BP3 CALY GCC1 ANKRD20A1 ZNF205 ZNF683 GRB7 KIAA1586 DNAJC4
ZDHHC11 RNF208 RAB10 CIMIP2A MYLIP CYP1A1 NEU4 LY6G6C POTEH FIGN CMIP IP6K1 CLUH CD300C ATG101 MRNIP GCSAML YIPF2 GAGE8 TRIP4 ESRP2 DDX11 BCL11B TRAM1 PTPN1
ZNF284 EIF2B2 SNX2 DCDC2 NOX4 RHOT2 CCL4L2 FMR1 TRMT44 ZFAND1 CA11 IL23R PHKG2 ING5 SLC28A1 NAXE SLC52A1 TMEM82 ABHD18 CDK7 THAP4 D2HGDH WIZ KTI12 PTCHD3
FCSK ZFX MORC2 LSP1 PDE4A GAS7 TRPM1 GSPT2 ZNF679 DYRK1B SLC44A4 IDE ZNF557 NLRC3 HLA-DMB GPR153 TANGO2 TAS2R1 AP5Z1 NDUFB10 ZNF143 STX12 NTRK1 SEPTIN4 MBD1
ANKRD12 PLSCR2 PGLYRP2 MFNG TNFRSF19 GOLGA7B ULK3 CNFN PARD6B B3GLCT MPHOSPH9 ABCA1 IFNLR1 SULT4A1 CCDC88C MBD5 C1orf53 CREB3L1 ST20 PVRIG ZNF746 DENND6A EIF4E3 ARFGEF3 PGBD1
ALDH4A1 PRDM14 TM2D3 CCL3 UBL4B CFB THTPA SPMIP5 STX4 ROPN1B OSR1 SIRT6 FOLR3 WSCD1 ANKRD53 TSR3 GET4 DMWD ASMTL PGM3 DNAJC9 CHFR GPHN CDH23 KLHL13
TMSB4X TAS2R31 RPS2 RGPD8 FOXN4 ZNF589 GCC2 CEP170B PTGES2 PRR15L ATP10A FZR1 GABRA5 CELA3A B4GALNT2 KLHL5 AMPD2 B4GALT2 OCLM KLK14 CEP164 SLC8A3 TDRD1 NIPAL3 PAIP1
GTF2A1 OTUB2 ABCA3 CMTM1 SERPINE2 ITFG2 AK3 CD7 POTEG FBXW10B KRTAP10-4 CNTN5 EFCAB6 TMPO ADGRL4 AMY2B DCAF13 DOHH CACNA2D4 KRTAP5-6 RWDD4 G3BP1 PAICS PRR5L ACTR5
RAB11FIP1 PPP1R17 MYL1 PLEKHD1 COL6A2 SAG ILF3 MITF CPZ RNF103-CHMP3 MYO5B ACY1 CSAD RFC4 FBXL20 TPT1 CLIC4 FIGNL1 KRT40 CYP8B1 AXIN1 TRIM46 NEDD1 SOX18 EVI5
HDGFL1 CCDC198 CEP131 NPY5R ZIM2 TVP23A EYA4 TRIM29 USP18 TNFRSF8 GUCA2A PRRG4 ARF1 RCVRN IQSEC1 S100A7P3 SERPINA10 MFSD6L UBA5 KRTAP4-5 SLC44A2 ERVFRD-1 PDGFB ABCB7 SH3GL1
USP28 IGLL1 GJB3 NTSR1 FMO4 C9orf153 BHLHE40 LRP12 DNAJA1 LCLAT1 WWP2 CIAO3 PSG7 KLF15 VMAC SLC47A2 MAGED2 ZNF615 CORO1B TSGA10 RIBC2 USP21 DFFA SMARCD3 COLQ
WNT7B PBOV1 MRPL11 C4orf36 NGLY1 SH2D4B MCEMP1 GBP5 NEBL ADAP1 MBTD1 SETDB2 C15orf61 RPL36A-HNRNPH2 SYNPR RPS23 MEAK7 MICAL2 CGA ACTC1 GRXCR1 VIL1 GIMAP7 PLCB4 CBS
SGF29 PRR19 CCDC172 AMFR DBNDD1 ASCL3 MTSS2 DIPK2B C2orf80 CATSPER2 CEP104 SQSTM1 AKR7A2 NUDT11 ZNF80 MAP7 TMEM106C ARL6IP4 LYPD1 SLC9D1 ADAM8 SNAP91 FXYD1 NPC1 ACER1
TPH2 ACTA2 ITPRIPL1 TCAP ACP5 FBXW5 KIF26B CAB39 CD36 ABI2 PHACTR3 NEK6 MT4 AGRP RASGEF1C TAP2 ADAMTS18 LENG9 SGTA TNPO2 NFAM1 DUSP8 PRB3 C22orf42 NODAL
ZNF331 ZXDA ANGPT4 KLHL38 SIRT4 FRMD6 UGT1A4 CUL4B COL4A5 DNAJC28 MAPK3 SAC3D1 AMBP MYH1 SGSH SLC30A8 PPAT PCDH11Y NDUFAB1 CHST6 SFTA2 LGALS4 APOBEC1 TBC1D3F ANKRD28
SPDYE2 CALML4 POF1B PTPRK LIMS2 PINK1 PSMD7 MDH1B RPF2 GIGYF2 NT5DC1 MARK2 LTK ZC3H12A PTK2B TDG BRIP1 TNP1 KLHL30 MTG1 PRDM15 CCKBR ZNRF2 GRAMD2A GLRA3
GALNT2 PPDPF CLDN2 HRAS ERN1 APOA4 TRPC4 CLEC17A CAMKV AATF SEMA6B NR1D1 GAGE5 NADK ATP5MC3 VGF ZNF74 CSPP1 PLAAT4 TIMM10B TESK2 SH3TC1 SGCZ CFAP95 ERV3-1
CD276 EPS8L2 CCDC174 WEE1 GTF3A TOX2 ABHD16B C12orf57 COPE PLPBP CDC25C SH2D6 TTC22 CHURC1-FNTB PRH2 ZNF43 ZFPL1 RAB40B DAD1 PSG11 FBLIM1 AMZ1 RETREG1 PRSS57 HECTD3
CHI3L1 RIMKLA HLA-DQB2 CNNM4 RIMBP3B SRRM5 NDUFA9 PLVAP ZNF782 VEGFB BIRC2 BCL2L2-PABPN1 BRD9 SLC49A3 PPP1R13B ATP6V1C2 RPL32 SCYL3 NIT1 ARHGEF9 TBC1D3B MRPL47 TAF8 SLC5A1 MAP9
CORT GPLD1 TMEM92 MRPS18C KLF11 CBX5 ZG16 AGBL4 ADNP2 RBBP8NL IL24 PEBP4 SEC14L2 KRTAP9-9 TOR1AIP2 AGPAT2 SIVA1 MED13L CEACAM16 SUN3 AUTS2 WIPI2 ITSN1 MRPS10 TM7SF2
S100A8 CHAF1A CENPM BMAL1 BAZ1B SV2A CHN2 FAM153A RSPH14 ZFP42 MPST THBS2 MS4A15 UTP3 YIF1B LILRA2 UTP18 RDH11 PARD3 ELAPOR1 KLHL2 WASHC2C ZNF185 CEP295 TLX2
CLDN19 AFF2 THBD CCDC60 AUH AADACL3 PIGX RSPRY1 PPL VPS16 ZNF182 ZNF383 PLSCR3 SLFN14 LIF GEMIN7 KAZALD1 IRAG1 BRI3 WLS IP6K3 AKAP9 MMEL1 HPS4 SASS6
PGPEP1L CD300LF FERMT1 SHROOM2 PLAAT2 RPS27 ATP2C2 GCNT1 CATSPERD PRSS37 INTS1 ESF1 CLPTM1L RBL2 SBSN CFAP68 CRB3 RNF183 CLEC18A XKR3 FAM178B DZIP1 CRACR2B KRTAP4-11 APOBEC3A
TBC1D5 WDR75 SLC38A6 LAMB3 NT5DC2 FKBP6 CTAG1B EPB41L4B ABHD11 GPR15LG CGB8 WBP2 SNX32 MIF4GD CD1D DEFB1 INTS11 ERAL1 FKBP8 CYP4F22 ASPSCR1 SYT13 NHERF4 SLC29A1 TM4SF19
DPYS NUP50 KIF25 ERAS SATB2 RPL13A CAMK2D TGM2 LOC401052 KLK1 GADD45B MYOM3 PARP15 C8orf48 ARIH2OS HERC2 SPMIP9 OSTC MVB12B SYNGR2 FAM53A FAM186B SIRT2 CDH1 UBE2B
RFC5 SAP25 THAP9 ACTL6A DNMT3A MAMDC4 CNTN2 HOXC11 ARL4A TMEM116 FBXW9 TFCP2L1 BTNL8 ZFR MTUS1 ADSS1 GIPC1 ITGB2 B3GALT2 YJU2 KRTAP5-8 CFAP410 ZNF655 FDX1 ASIP
NCKAP5L CA12 COX16 ZSCAN29 EPOR IRAK4 KRT16 REPIN1 TMC7 SLC41A3 SLCO1A2 SCMH1 LMNTD2 KCNU1 QRICH2 UTY PLEKHG6 DCLK2 CIMAP1A ADCK2 GBA1 CUL5 PAMR1 GALNS PEX7
TIMM17B RGS7 COX5A CALN1 UGDH NKG7 SLC29A4 PSG1 CRISPLD2 BTF3L4 ANKFN1 SPOCK2 G6PC3 EGFLAM MYNN BBS12 EXOC3-AS1 FUT1 SCNN1B ISCA2 MIS18BP1 FARSB SLC50A1 IRGC ATG3
SLC20A1 GPR37L1 CPNE2 ANAPC4 PDCD4 APOL1 OBP2B TMEM54 MAGEA11 SPATC1 MTHFD1L ZIK1 CD164L2 ATG4D NOX5 HOXA9 ZSCAN10 GLYATL1 ZFP36 ACOT2 KCNE4 ATP12A NGEF TNFSF18 SPG21
MAGEA3 ESR2 ZNF479 NLGN3 TBC1D20 CCDC107 TBX4 NWD1 PRM1 U2SURP MECOM TMEM138 SLC2A12 HHAT MAX TRAFD1 AGAP1 DHDDS HAGH PLEC SNX10 ECHDC3 VSIG2 DPPA2 HRH2
SPPL3 ABHD17B TPD52L1 IFNL2 LIPC TCF12 TESMIN RAE1 ARL14 S100A9 EEF1E1 ABCE1 IL31 DHRSX ASIC2 OSBPL5 DDX51 MAGEA6 EDNRB NLRP7 SERPINE1 HNF4A CFAP90 MAB21L4 OASL
PPA2 NRXN2 EVX1 FOXO3 TUBGCP2 OXT ENO1 PDE6B RGMB SSTR1 STK17A ARHGEF39 RAD9A MDM4 STMN1 RASSF2 BHLHA15 KDM1B RBMY1D ATP13A2 HSD11B1 LFNG KCNA2 H1-10 ZNF420
NELFA CHRNB2 SCARB1 CRYBG2 SPDYE2B GAGE2B SZT2 SLC1A2 NET1 BSN ZNF71 TNFSF13 TAGLN2 BANF2 IGF2BP1 LGALS12 SACK1F C19orf47 CHRNE PLPP4 SLC46A3 STAP2 TAF1C AMT PPP1R3B
PRKAR2B NDUFS7 CAAP1 FSCN2 ARHGAP12 XKR8 MOB3A AGO1 WIPF1 TRIM62 ZNF232 IMPDH1 TYRO3 ATP6AP1 HOXD9 KIR2DS5 OC90 RNF166 ZNF641 SWSAP1 SLC10A2 CR2 PLA2G15 POTEB AFG3L2
TBCE UTP14A CNPY1 PTPRH NKX3-1 IZUMO1 ONECUT1 ASB2 GOLGA5 MRAS PIGR SUV39H1 TNFRSF25 SLC68A1 CTBP1 RPL36A UCKL1 PALM2AKAP2 NUTM2D AIG1 AGTR1 KCNJ15 SCN11A CD81 BICDL2
CAVIN4 SCHIP1 ARHGEF16 GDF1 ODF4 MEX3C ZNF394 CEBPA AMPD3 KLHL18 ALDH18A1 ZMYND10 GNA14 SRSF6

Gene list: USF2
upstream transcription factor 2, c-fos interacting. This gene encodes a member of the basic helix-loop-helix leucine zipper family, and can function as a cellular transcription factor. The encoded protein can activate transcription through pyrimidine-rich initiator (Inr) elements and E-box motifs. Two transcript variants encoding distinct isoforms have been identified for this gene. [provided by RefSeq, Jul 2008] (NCBI Entrez Gene Database, 7392)
Link: http://www.ncbi.nlm.nih.gov/gene/7392
